Organism: Homo sapiens
Source: Enrichr library Rummagene transcription factors
Set type: gene sets mined from supplementary tables of open-access papers
Resource: https://rummagene.com/

Genes (738):
AADAC, ABCB6, ABCC2, ABCC4, ABHD17C, ABLIM1, ACER2, ACER3, ADGRF1, ADGRG6, ADGRL2, ADM, ADRB1, AGFG2, AGR2, AHR, AKAP1, AKR1B1, AKR1C1, AKR1C2, AKR1C3, AKR1C4, AKT1S1, ALCAM, ALDH1A3,
ALDH1L1, ALDH2, ALOX5, ANK3, ANKDD1A, ANKRD22, ANKRD37, ANPEP, ANTXR2, ANXA10, ANXA3, ANXA4, ANXA6, AP1AR, APRT, ARFGEF3, ARHGAP10, ARHGAP24, ARHGAP27, ARHGAP42, ARHGEF10L, ARL14, ARRDC2, ASAP3, ASNS,
ASPHD1, ASS1, ATP5MG, ATP5MGL, AVPI1, B3GALNT1, B3GALT5, B3GNT3, B3GNT5, B4GALT2, BACH1, BAG1, BAIAP2L1, BAMBI, BBLN, BCAS1, BCL10, BCL2L1, BCL2L11, BCL2L14, BCL2L15, BICC1, BIRC3, BMAL2, BMP4,
BOLA1, CACNA2D1, CACNG6, CALD1, CAMK2N1, CAPG, CAPN1, CAPN8, CARD11, CARMIL1, CAVIN3, CCDC198, CCDC68, CCL20, CCN6, CCNG2, CD24, CD2AP, CD47, CD55, CD59, CD9, CDC42EP2, CDH17, CDON,
CEACAM1, CEACAM5, CEACAM6, CEACAM7, CEMIP, CEMIP2, CEP126, CHAC1, CHCHD10, CHKA, CHMP2B, CHMP4C, CIBAR1, CITED2, CLDN12, CLMN, CLMP, CMC4, CMKLR2, CMPK1, CNN3, COL17A1, COPZ2, CPM, CRIP2,
CRYZ, CSF1, CTAGE1, CTAGE15, CTAGE4, CTAGE6, CTAGE8, CTAGE9, CTH, CTNND1, CTSD, CTSE, CTSL, CTSS, CTSV, CTTNBP2NL, CUEDC1, CXADR, CXCL1, CXCL16, CXCL2, CXCL3, CXCL5, CXCL6, CXXC5,
CYB5D1, CYBRD1, CYP1B1, CYP24A1, CYP3A5, CYTIP, DAPK1, DDI2, DDIT4, DDR1, DENND2D, DGKA, DHRS9, DIAPH1, DIAPH2, DIO2, DKK3, DLG3, DNAJA4, DNAJB1, DNAJC22, DOCK5, DPP4, DPYD, DSC2,
DSEL, DSG2, DSP, DUOX2, DUSP23, DUSP5, EDARADD, EDN1, EEPD1, EFEMP1, EFNA1, EFNB1, EHF, ELF3, ENG, ENO2, EPB41L1, EPB41L2, EPB41L4B, EPCAM, EPHA2, EPHX1, EPHX4, EPS8L2, EPS8L3,
ERBB3, ESAM, ESRP1, ETHE1, F11R, F2RL1, FABP4, FABP5, FABP5P3, FAM107B, FAM110C, FAM117B, FAM135A, FAM174B, FAM20C, FAM241A, FAM3C, FASN, FER1L6, FERMT1, FGD4, FGD6, FGFBP1, FGFR1, FKBP10,
FLNB, FLRT3, FMO5, FN1, FOS, FOXC1, FOXL1, FRK, FRMD3, FRMD4B, FRMD5, FRRS1, FST, FTL, FUT2, FUT2BP, FUT4, FUT8, FZD5, FZD7, G0S2, G6PD, GALC, GALNT5, GAREM1,
GASK1B, GATA2, GCKR, GCLM, GCNT3, GDA, GDI1, GDPGP1, GGT6, GJA1, GLA, GMDS, GNE, GNG11, GPR173, GPR39, GPR87, GPRC5A, GPX2, GREB1L, GSE1, H1-3, H2AC4, H2AC8, H2BC13,
H2BC26, H2BC5, H3C13, H3C14, H3C15, H3C2, HAVCR1, HEG1, HEXIM1, HGD, HHEX, HILPDA, HKDC1, HMOX1, HNF4A, HNF4G, HOXA2, HOXA6, HOXB7, HOXC12, HOXC13, HS3ST1, HSD17B2, HSPA2, HSPG2,
HYCC1, IER2, IER5L, IFITM10, IFITM2, IFITM3, IFNAR2, IFNGR1, IFNGR2, IFNLR1, IGFBP1, IL20RA, IL31RA, IL6, IMP3, INAVA, INO80C, INPP1, INSC, INSIG2, IPO4, IRF2BPL, IRS2, ISOC2, ITGA6,
ITGB4, ITGB6, ITPR2, JDP2, JPH1, JUP, KBTBD12, KCNK1, KCNK5, KCNRG, KIAA0040, KIF13B, KIF16B, KIRREL1, KLF3, KLF5, LAMB3, LAMC2, LCN2, LDB1, LGALS3, LGALS3BP, LGALS4, LGMN, LGR4,
LIF, LIFR, LIMA1, LIMCH1, LIPH, LMAN2L, LMO7, LOX, LOXL1, LPCAT4, LRATD2, LRIG3, LRRC1, LRRC61, LSR, LURAP1L, LY6E, LYZ, MACIR, MAL2, MAMDC2, MANSC1, MAP2K3, MAPK3, MARCKS,
MARVELD1, MAZ, MBOAT1, MBOAT2, MBP, MCU, MDK, ME1, MERTK, MET, MGP, MIA2, MLLT11, MLXIP, MMP1, MMP28, MOK, MRC2, MRGBP, MRPL34, MRPS10, MST1R, MTAP, MTCP1, MTMR11,
MUC13, MYH15, MYO1E, MYO5C, MYO6, NAA38, NAB2, NFKBIZ, NFXL1, NGRN, NHSL3, NIPAL1, NIPAL2, NME4, NMUR2, NQO1, NR0B2, NR2F1, NR2F2, NR5A2, NTSR1, NUAK1, NUMBL, NXPE2, NXPE3,
NYAP2, OAS1, OAS3, OSBPL6, OSGIN1, OSR1, OTULINL, P2RX4, P2RY1, P2RY2, P3H2, PAK1, PALM2AKAP2, PAPPA, PAQR8, PARD6B, PARM1, PATJ, PCSK5, PCSK9, PDE4B, PDE4D, PDLIM4, PEA15, PEAR1,
PELI2, PERP, PFDN6, PFKFB2, PGAP4, PGD, PGM2L1, PIAS3, PIK3CG, PIWIL4, PJA1, PKN2, PKP2, PLA2R1, PLAT, PLCD3, PLCL2, PLCXD2, PLEK2, PLEKHA1, PLEKHA6, PLEKHA7, PLEKHG3, PLEKHO1, PLOD2,
PLS1, PLSCR4, PLXNA1, PLXNA2, PMEPA1, POFUT4, POLR3GL, POLR3K, POPDC3, POU2AF3, PPIF, PPP1R13B, PPP1R1C, PPP1R35, PPP1R3C, PPP2R2B, PRDM8, PRELID2, PRICKLE1, PROSER2, PRSS1, PRSS2, PRSS3, PRSS3P2, PRTG,
PSAT1, PSG1, PSG3, PSG4, PSG6, PSG7, PSG8, PSG9, PSMB10, PTGIS, PTPN13, PTPN3, PTPRH, PYGL, PYROXD1, RAB11FIP1, RAB24, RALB, RASA1, RASEF, RASSF3, RASSF6, RBM47, RBMS2, RBPMS,
RDH5, REEP4, REG4, RFFL, RGS2, RGS4, RHBDL2, RHOF, RHPN2, RHPN2P1, RIN2, RIOK3, RIPOR1, RNF43, RPP21, RPP25, RTL8A, RTL8B, RTL8C, S100A10, S100A2, S1PR3, SACK1H, SAMD12, SAMD5,
SAT1, SAV1, SCD, SCG2, SCO2, SDC3, SDCBP, SDR16C5, SELENOM, SEMA4B, SEMA4C, SERINC5, SERPINA1, SERPINA3, SERPINA5, SERPINB1, SERPINB5, SERPINB9, SESN2, SFN, SFR1, SFXN5, SH2D4A, SH3D19, SHISA5,
SHROOM3, SIPA1L2, SIX1, SIX3, SLC10A5, SLC12A4, SLC14A1, SLC16A4, SLC16A5, SLC16A6, SLC18B1, SLC22A3, SLC25A39, SLC35D2, SLC35F3, SLC37A1, SLC37A2, SLC41A2, SLC5A6, SLC61A1, SLCO1B1, SLCO1B3, SLCO1B7, SLFN11, SLFN13,
SLMAP, SMAGP, SMIM10L1, SMIM3, SNAI1, SNRK, SORT1, SOWAHC, SOX12, SOX21, SPARC, SPATA6L, SPCS1, SPECC1, SPINT1, SPINT2, SPTLC2, SQOR, SRPRB, SRPX2, ST6GALNAC6, STARD7, STC1, STEAP1, STEAP1B,
STEAP2, STEAP3, STIL, STK39, STN1, STOM, STON1, STON1-GTF2A1L, STX7, SULF2, SYDE2, SYNM, TACSTD2, TANK, TAS2R19, TAS2R20, TAS2R30, TAS2R31, TAS2R33, TAS2R36, TAS2R43, TAS2R45, TAS2R46, TAS2R50, TBC1D12,
TBC1D2, TBC1D4, TBX15, TC2N, TCF7L2, TCIM, TCP11L2, TENT5A, TENT5C, TEP1, TESC, TFF2, TGFB1I1, THBS1, TIMP1, TINAGL1, TJP2, TLE4, TM4SF4, TMC7, TMCC3, TMEM139, TMEM144, TMEM208, TMEM223,
TMEM62, TMEM81, TMEM86B, TMEM97, TMTC2, TNFRSF10A, TNFRSF10B, TNFRSF10C, TNFRSF10D, TNFRSF11B, TNFSF10, TNIP1, TNS4, TOX3, TP53I11, TPD52L1, TPM1, TRAM2, TRIB3, TRIM2, TRIM25, TRIM31, TRNP1, TSC22D1, TSLIG3A,
TSPAN3, TSPAN8, TTC36, TTLL7, TUBB3, TUBG2, TUFT1, TXNIP, UGT1A10, UGT1A7, UGT1A8, UGT1A9, UNC13D, UPK1B, UPP1, UQCC3, UROS, USP5, VEGFD, VKORC1, VNN1, VPS37B, VSIG1, VWA1, WBP1,
WLS, WWC1, XRCC4, YOD1, ZC3H12A, ZCCHC24, ZEB2, ZFP36, ZHX2, ZIC2, ZNF174, ZNF438, ZNF488

Gene set: PMC6122955-elife-33947-supp2.xlsx-NY8 V NY15 DE Bru-seq-HNF1A-regulated Genes Bru-seq After shRNA In NY8 Or NY15 Cells - Related To Figure 7A HNF1A
Study: PMC6122955
